Gene set: ing4
Organism: Homo sapiens
Source: Harmonizome dataset GeneRIF Biological Term Annotations
Set type: biological term
Association: gene-biological term associations from literature-supported statements describing functions of genes
Measurement: association by literature curation
inhibitor of growth family, member 4. This gene encodes a tumor suppressor protein that contains a PHD-finger, which is a common motif in proteins involved in chromatin remodeling. This protein can bind TP53 and EP300/p300, a component of the histone acetyl transferase complex, suggesting its involvement in the TP53-dependent regulatory pathway. Multiple alternatively spliced transcript variants have been observed that encode distinct proteins. [provided by RefSeq, Jul 2008] (NCBI Entrez Gene Database, 51147)

Genes (15):
HIF1A, CD82, BRMS1, SPP1, ING5, NFKB1, PADI4, HNRNPD, MYC, TP53, ING4, RELA, MIR650, CXCL8, KAT7
